Organism: Homo sapiens
Source: Harmonizome dataset HumanCyc Pathways
Set type: pathway
Association: protein-pathway associations from curated pathways
Measurement: association by literature curation

Genes (10):
- GMPS (guanosine monophosphate synthase)
- GUK1 (guanylate kinase 1)
- IMPDH1 (inosine monophosphate dehydrogenase 1)
- IMPDH2 (inosine monophosphate dehydrogenase 2)
- NME1 (NME/NM23 nucleoside diphosphate kinase 1)
- NME3 (NME/NM23 nucleoside diphosphate kinase 3)
- NME4 (NME/NM23 nucleoside diphosphate kinase 4)
- NME5 (NME/NM23 family member 5)
- NME6 (NME/NM23 nucleoside diphosphate kinase 6)
- NME7 (NME/NM23 family member 7)

Set: guanosine ribonucleotides de novo biosynthesis
Link: http://humancyc.org/HUMAN/NEW-IMAGE?type=PATHWAY&object=PWY-7221
